protein stabilization (GO:0050821)
Danio rerio, FishEnrichr library GO Biological Process GeneRIF Predicted zscore

Set type: genes predicted for the term from their co-expression with genes already linked to it

Genes (116):
- alcamb (activated leukocyte cell adhesion molecule b)
- apela (apelin receptor early endogenous ligand)
- arf1 (ARF GTPase 1)
- arf5 (ADP-ribosylation factor 5)
- asb11 (ankyrin repeat and SOCS box containing 11)
- aurka (aurora kinase A)
- aurkb (aurora kinase B)
- avd (avidin)
- bmp2b (bone morphogenetic protein 2b)
- ccnd1 (cyclin D1)
- ccne1 (cyclin E1)
- cdk1 (cyclin dependent kinase 1)
- cdk2 (cyclin dependent kinase 2)
- cdkn1ca (cyclin dependent kinase inhibitor 1Ca)
- cdx4 (caudal type homeobox 4)
- cenpw (centromere protein W)
- cfdp1 (chromatin remodeling protein CFDP1)
- crabp2b (cellular retinoic acid binding protein 2, b)
- cyp26a1 (cytochrome P450 family 26 subfamily A member 1)
- ddx27 (DEAD-box helicase 27)
- ddx39ab (DExD-box helicase 39Ab)
- dhfr (dihydrofolate reductase)
- dhx16 (DEAH-box helicase 16)
- dkc1 (dyskerin pseudouridine synthase 1)
- dpy30 (dpy-30 histone methyltransferase complex regulatory subunit)
- dtl (denticleless E3 ubiquitin protein ligase adapter)
- dvl2 (dishevelled segment polarity protein 2)
- eif1axb (eukaryotic translation initiation factor 1A X-linked b)
- eif4ebp3l (eukaryotic translation initiation factor 4E binding protein 3, like)
- elavl1a (ELAV like RNA binding protein 1a)
- esco2 (establishment of sister chromatid cohesion N-acetyltransferase 2)
- etv4 (ETS variant transcription factor 4)
- etv5b (ETS variant transcription factor 5b)
- ezh2 (enhancer of zeste 2 polycomb repressive complex 2 subunit)
- fbl (fibrillarin rRNA 2'-O-methyltransferase)
- foxh1 (forkhead box H1)
- gar1 (GAR1 ribonucleoprotein)
- gata2a (GATA binding protein 2a)
- gdf3 (growth differentiation factor 3)
- gemin2 (gem nuclear organelle associated protein 2)
- gsc (goosecoid)
- hcfc1a (host cell factor C1a)
- hdac1 (histone deacetylase 1)
- hells (helicase, lymphoid specific)
- her1 (hairy-related 1)
- her5 (hairy-related 5)
- her7 (hairy and enhancer of split related-7)
- her8a (hairy-related 8a)
- hes3 (hes family bHLH transcription factor 3)
- hes6 (hes family bHLH transcription factor 6)
- hspb1 (heat shock protein family B (small) member 1)
- id1 (inhibitor of DNA binding 1, HLH protein)
- irx7 (iroquois homeobox 7)
- kri1 (KRI1 homolog)
- lbr (lamin B receptor)
- leo1 (LEO1 component of Paf1/RNA polymerase II complex)
- lft1 (lefty1)
- metap2b (methionyl aminopeptidase 2b)
- msgn1 (mesogenin 1)
- naa10 (N-alpha-acetyltransferase 10, NatA catalytic subuni)
- ncaph (non-SMC condensin I complex, subunit H)
- nipblb (NIPBL cohesin loading factor b)
- nog1 (noggin 1)
- nolc1 (nucleolar and coiled-body phosphoprotein 1)
- nom1 (nucleolar protein with MIF4G domain 1)
- nop10 (NOP10 ribonucleoprotein homolog (yeast))
- nucleolin (nucleolin multifunctional protein)
- nup62l (nucleoporin 62 like)
- nusap1 (nucleolar and spindle associated protein 1)
- nxt2 (nuclear transport factor 2-like export factor 2)
- olig4 (oligodendrocyte transcription factor 4)
- otx2a (orthodenticle homeobox 2a)
- pbx4 (pre-B-cell leukemia transcription factor 4)
- pcna (proliferating cell nuclear antigen)
- pes1 (pescadillo ribosomal biogenesis factor 1)
- plrg1 (pleiotropic regulator 1)
- polr1c (RNA polymerase I and III subunit C)
- polr1d (RNA polymerase I and III subunit D)
- pou5f3 (POU domain, class 5, transcription factor 3)
- prim1 (DNA primase subunit 1)
- psenen (presenilin enhancer, gamma-secretase subunit)
- rac1a (Rac family small GTPase 1a)
- racgap1 (Rac GTPase activating protein 1)
- rad51 (RAD51 recombinase)
- rap1aa (RAP1A, member of RAS oncogene family a)
- rarab (retinoic acid receptor, alpha b)
- rax (retina and anterior neural fold homeobox)
- rer1 (retention in endoplasmic reticulum sorting receptor 1)
- ror2 (receptor tyrosine kinase-like orphan receptor 2)
- ruvbl2 (RuvB-like AAA ATPase 2)
- ryk (receptor like tyrosine kinase)
- sae1 (SUMO1 activating enzyme subunit 1)
- selenoh (selenoprotein H)
- sfrp1a (secreted frizzled-related protein 1a)
- slc43a1a (solute carrier family 43 member 1a)
- smad5 (SMAD family member 5)
- smarca4a (SWI/SNF related BAF chromatin remodeling complex subunit ATPase 4a)
- smo (smoothened, frizzled class receptor)
- snai1a (snail family zinc finger 1a)
- snu13b (SNU13 homolog, small nuclear ribonucleoprotein b (U4/U6.U5))
- snw1 (SNW domain containing 1)
- sox19a (SRY-box transcription factor 19a)
- sox3 (SRY-box transcription factor 3)
- sp5l (Sp5 transcription factor-like)
- ssrp1a (structure specific recognition protein 1a)
- stm (starmaker)
- szl (sizzled)
- tbx16 (T-box transcription factor 16)
- tdgf1 (teratocarcinoma-derived growth factor 1)
- tp53 (tumor protein p53)
- unga (uracil DNA glycosylase a)
- utp25 (UTP25 small subunit processor component)
- vox (ventral homeobox)
- vrtn (vertebrae development associated)
- wdr18 (WD repeat domain 18)
- ybx1 (Y box binding protein 1)
